Organism: Homo sapiens
Source: Enrichr library DSigDB
Set type: genes related to a drug: targets, kinase assay hits, perturbation signatures and literature links
Resource: http://tanlab.ucdenver.edu/DSigDB/DSigDBv1.0/

Genes (18):
- AHR (aryl hydrocarbon receptor)
- ALDH1A1 (aldehyde dehydrogenase 1 family member A1)
- ALOX15 (arachidonate 15-lipoxygenase)
- COMT (catechol-O-methyltransferase)
- CYP19A1 (cytochrome P450 family 19 subfamily A member 1)
- ESR1 (estrogen receptor 1)
- GAPDH (glyceraldehyde-3-phosphate dehydrogenase)
- HPGD (15-hydroxyprostaglandin dehydrogenase)
- HSD17B10 (hydroxysteroid 17-beta dehydrogenase 10)
- HSPB1 (heat shock protein family B (small) member 1)
- KDM4E (lysine demethylase 4E)
- MAPT (microtubule associated protein tau)
- NFE2L2 (NFE2 like bZIP transcription factor 2)
- POLK (DNA polymerase kappa)
- PPARG (peroxisome proliferator activated receptor gamma)
- TDP1 (tyrosyl-DNA phosphodiesterase 1)
- TP53 (tumor protein p53)
- VDR (vitamin D receptor)

Set: 3-METHOXYCATECHOL CTD 00002662
